Organism: Mus musculus
Source: Alliance of Genome Resources curated wild-type expression
Aspect: anatomical structure

Genes expressed here (4):
- Adamts1 (ADAM metallopeptidase with thrombospondin type 1 motif 1): (TS22, RNA in situ) PMID:12049787
- Appl2 (adaptor protein, phosphotyrosine interaction, PH domain and leucine zipper containing 2): (TS23, RNA in situ) PMID:21267068
- Klb (klotho beta): (TS23, RNA in situ) PMID:11044614
- Sel1l (sel-1 suppressor of lin-12-like (C. elegans)): (TS22, RNA in situ) PMID:9858735; (TS25, RNA in situ) PMID:9858735

Structure: pancreas head parenchyma
Identifier: EMAPA:17508
Parent terms: part of head of pancreas; part of pancreas parenchyma
